regulation of sister chromatid cohesion
Bos taurus, Gene Ontology annotations

Any process that modulates the frequency, rate or extent of sister chromatid cohesion.

Identifier: GO:0007063
Parent terms: is a regulation of cell cycle process; is a regulation of chromosome organization
Regulates: regulates sister chromatid cohesion
Child terms with annotated genes: regulation of maintenance of sister chromatid cohesion (6); negative regulation of sister chromatid cohesion (2); positive regulation of sister chromatid cohesion (7); regulation of centromeric sister chromatid cohesion (4)
Aspect: biological process
Evidence codes: IEA electronic annotation

Genes annotated directly (1):
- BUB1 (BUB1 mitotic checkpoint serine/threonine kinase): involved in, IEA

Further genes annotated to more specific terms (10):
- AXIN2 (axin 2)
- CTNNB1 (catenin beta 1)
- FEN1 (flap structure-specific endonuclease 1)
- MACROH2A1 (macroH2A.1 histone)
- NAA10 (N-alpha-acetyltransferase 10, NatA catalytic subunit)
- NSMCE2 (NSE2 (MMS21) homolog, SMC5-SMC6 complex SUMO ligase)
- RAD21 (RAD21 cohesin complex component)
- SLF1 (SMC5-SMC6 complex localization factor 1)
- SLF2 (SMC5-SMC6 complex localization factor 2)
- WAPL (WAPL cohesin release factor)
